Mothers against decapentaplegic homolog 3 (SMAD3)
Therapeutic Target Database, preclinical target

Gene: SMAD3
Synonyms: TGF-beta response effector Smad3; Smad3; SMAD family member 3; SMAD 3; Mothers against DPP homolog 3; Mad3; MMad3; MADH3; MAD homolog 3; JV15-2; HSMAD3; HMAD-3
Function: Binds the TRE element in the promoter region of many genes that are regulated by TGF-beta and, on formation of the SMAD3/SMAD4 complex, activates transcription. Also can form a SMAD3/SMAD4/JUN/FOS complex at the AP-1/SMAD site to regulate TGF-beta-mediated transcription. Has an inhibitory effect on wound healing probably by modulating both growth and migration of primary keratinocytes and by altering the TGF-mediated chemotaxis of monocytes. This effect on wound healing appears to be hormone-sensitive. Regulator of chondrogenesis and osteogenesis and inhibits early healing of bone fractures. Positively regulates PDPK1 kinase activity by stimulating its dissociation from the 14-3-3 protein YWHAQ which acts as a negative regulator. Receptor-regulated SMAD (R-SMAD) that is an intracellular signal transducer and transcriptional modulator activated by TGF-beta (transforming growth factor) and activin type 1 receptor kinases.

Drugs by highest clinical status
Preclinical: SIS-3
Investigative: GNF-PF-2272 (inhibitor); ELLAGIC ACID (inhibitor)
